Organism: Homo sapiens
Source: Enrichr library PFOCR Pathways 2023
Set type: genes read from a pathway figure of a published paper
Resource: https://pfocr.wikipathways.org/

Genes (9):
- BCR (BCR activator of RhoGEF and GTPase)
- CD40 (CD40 molecule)
- HIF1A (hypoxia inducible factor 1 subunit alpha)
- IL10 (interleukin 10)
- IL21 (interleukin 21)
- IL21R (interleukin 21 receptor)
- IL6R (interleukin 6 receptor)
- IRF4 (interferon regulatory factor 4)
- MYD88 (MYD88 innate immune signal transduction adaptor)

Set: PMC7468432 F2
Study: PMC7468432
